histone H3-K4 trimethylation
Homo sapiens, miEAA, miRPathDB GO Biological process mature

microRNAs (9):
- hsa-miR-1180-3p
- hsa-miR-1301-3p
- hsa-miR-141-3p
- hsa-miR-26a-5p
- hsa-miR-3153
- hsa-miR-423-5p
- hsa-miR-4507
- hsa-miR-6733-5p
- hsa-miR-6739-5p
